butyrate catabolic process
Sus scrofa, Gene Ontology annotations

The chemical reactions and pathways resulting in the breakdown of butyrate, the anion of butyric acid.

Identifier: GO:0046359
Synonyms: butanoic acid breakdown; butanoic acid catabolic process; butanoic acid catabolism; butanoic acid degradation; butyrate breakdown; butyrate catabolism
Parent terms: is a butyrate metabolic process; is a short-chain fatty acid catabolic process
Aspect: biological process
Evidence codes: IBA biological aspect of ancestor

Genes annotated directly (1):
- ACADS (acyl-CoA dehydrogenase short chain): involved in, IBA
